Organism: Homo sapiens
Source: Harmonizome dataset HMDB Metabolites of Enzymes
Set type: metabolite
Association: protein-metabolite associations by manual literature curation
Measurement: association by literature curation

Genes (34):
APOB LIPE APOC3 CPT1A CD36 LIPC PNLIP LIPA CEL LPL APOA1 PNLIPRP2 PNLIPRP1 LIPG LIPF CES1 DGAT1 MOGAT3 APOA4 MTTP CETP CPT1B MOGAT1 APOA5 MOGAT2
PLB1 PNPLA3 APOE MGLL CPT2 PNPLA4 SLC27A1 DGAT2 P4HB

Set: TG(18:1(11Z)/20:1(11Z)/o-18:0)
Link: http://www.hmdb.ca/metabolites/HMDB49323
